mitotic checkpoint complex (GO:0033597)
Homo sapiens, miEAA, GO Annotations indirect mature

microRNAs (78):
hsa-let-7d-5p, hsa-miR-1-3p, hsa-miR-106a-3p, hsa-miR-1255b-2-3p, hsa-miR-1276, hsa-miR-1297, hsa-miR-1303, hsa-miR-135b-3p, hsa-miR-16-5p, hsa-miR-188-5p, hsa-miR-18a-5p, hsa-miR-192-5p, hsa-miR-193b-3p, hsa-miR-215-5p, hsa-miR-22-3p, hsa-miR-23b-3p, hsa-miR-26a-5p, hsa-miR-26b-5p, hsa-miR-27a-3p, hsa-miR-27b-3p, hsa-miR-28-5p, hsa-miR-29b-2-5p, hsa-miR-302b-5p, hsa-miR-302d-5p, hsa-miR-30a-5p,
hsa-miR-3185, hsa-miR-34a-5p, hsa-miR-3613-3p, hsa-miR-3670, hsa-miR-3671, hsa-miR-3674, hsa-miR-376a-3p, hsa-miR-376b-3p, hsa-miR-3977, hsa-miR-3978, hsa-miR-4261, hsa-miR-4465, hsa-miR-4476, hsa-miR-4477b, hsa-miR-4535, hsa-miR-4738-3p, hsa-miR-4800-5p, hsa-miR-492, hsa-miR-497-3p, hsa-miR-513a-5p, hsa-miR-520d-5p, hsa-miR-524-5p, hsa-miR-548ac, hsa-miR-548bb-3p, hsa-miR-548d-3p,
hsa-miR-548h-3p, hsa-miR-548z, hsa-miR-587, hsa-miR-605-5p, hsa-miR-615-3p, hsa-miR-627-3p, hsa-miR-633, hsa-miR-6504-3p, hsa-miR-6507-3p, hsa-miR-651-3p, hsa-miR-656-3p, hsa-miR-659-5p, hsa-miR-6800-5p, hsa-miR-6802-5p, hsa-miR-6815-5p, hsa-miR-6828-5p, hsa-miR-6861-3p, hsa-miR-6865-5p, hsa-miR-6866-3p, hsa-miR-6876-5p, hsa-miR-744-3p, hsa-miR-8065, hsa-miR-8071, hsa-miR-885-5p, hsa-miR-92a-3p,
hsa-miR-93-3p, hsa-miR-93-5p, hsa-miR-941
